# L13a-mediated translational silencing of Ceruloplasmin expression

Organism: Homo sapiens
Source: Harmonizome dataset Reactome Pathways 2014
Set type: pathway

Genes (104):
- EIF1AX (eukaryotic translation initiation factor 1A X-linked)
- EIF2S1 (eukaryotic translation initiation factor 2 subunit alpha)
- EIF2S2 (eukaryotic translation initiation factor 2 subunit beta)
- EIF2S3 (eukaryotic translation initiation factor 2 subunit gamma)
- EIF3A (eukaryotic translation initiation factor 3 subunit A)
- EIF3B (eukaryotic translation initiation factor 3 subunit B)
- EIF3C (eukaryotic translation initiation factor 3 subunit C)
- EIF3D (eukaryotic translation initiation factor 3 subunit D)
- EIF3E (eukaryotic translation initiation factor 3 subunit E)
- EIF3F (eukaryotic translation initiation factor 3 subunit F)
- EIF3G (eukaryotic translation initiation factor 3 subunit G)
- EIF3H (eukaryotic translation initiation factor 3 subunit H)
- EIF3I (eukaryotic translation initiation factor 3 subunit I)
- EIF3J (eukaryotic translation initiation factor 3 subunit J)
- EIF3K (eukaryotic translation initiation factor 3 subunit K)
- EIF4A1 (eukaryotic translation initiation factor 4A1)
- EIF4A2 (eukaryotic translation initiation factor 4A2)
- EIF4B (eukaryotic translation initiation factor 4B)
- EIF4E (eukaryotic translation initiation factor 4E)
- EIF4G1 (eukaryotic translation initiation factor 4 gamma 1)
- EIF4H (eukaryotic translation initiation factor 4H)
- FAU (FAU ubiquitin like and ribosomal protein S30 fusion)
- PABPC1 (poly(A) binding protein cytoplasmic 1)
- RPL10 (ribosomal protein L10)
- RPL10A (ribosomal protein L10a)
- RPL11 (ribosomal protein L11)
- RPL12 (ribosomal protein L12)
- RPL13 (ribosomal protein L13)
- RPL13A (ribosomal protein L13a)
- RPL14 (ribosomal protein L14)
- RPL15 (ribosomal protein L15)
- RPL17 (ribosomal protein L17)
- RPL18 (ribosomal protein L18)
- RPL18A (ribosomal protein L18a)
- RPL19 (ribosomal protein L19)
- RPL21 (ribosomal protein L21)
- RPL22 (ribosomal protein L22)
- RPL23 (ribosomal protein L23)
- RPL23A (ribosomal protein L23a)
- RPL24 (ribosomal protein L24)
- RPL26 (ribosomal protein L26)
- RPL26L1 (ribosomal protein L26 like 1)
- RPL27 (ribosomal protein L27)
- RPL27A (ribosomal protein L27a)
- RPL28 (ribosomal protein L28)
- RPL29 (ribosomal protein L29)
- RPL3 (ribosomal protein L3)
- RPL30 (ribosomal protein L30)
- RPL31 (ribosomal protein L31)
- RPL32 (ribosomal protein L32)
- RPL34 (ribosomal protein L34)
- RPL35 (ribosomal protein L35)
- RPL35A (ribosomal protein L35a)
- RPL36 (ribosomal protein L36)
- RPL36A (ribosomal protein L36a)
- RPL37 (ribosomal protein L37)
- RPL37A (ribosomal protein L37a)
- RPL38 (ribosomal protein L38)
- RPL39 (ribosomal protein L39)
- RPL3L (ribosomal protein L3 like)
- RPL4 (ribosomal protein L4)
- RPL41 (ribosomal protein L41)
- RPL5 (ribosomal protein L5)
- RPL6 (ribosomal protein L6)
- RPL7 (ribosomal protein L7)
- RPL7A (ribosomal protein L7a)
- RPL8 (ribosomal protein L8)
- RPL9 (ribosomal protein L9)
- RPLP0 (ribosomal protein lateral stalk subunit P0)
- RPLP1 (ribosomal protein lateral stalk subunit P1)
- RPLP2 (ribosomal protein lateral stalk subunit P2)
- RPS10 (ribosomal protein S10)
- RPS11 (ribosomal protein S11)
- RPS12 (ribosomal protein S12)
- RPS13 (ribosomal protein S13)
- RPS14 (ribosomal protein S14)
- RPS15 (ribosomal protein S15)
- RPS15A (ribosomal protein S15a)
- RPS16 (ribosomal protein S16)
- RPS17 (ribosomal protein S17)
- RPS18 (ribosomal protein S18)
- RPS19 (ribosomal protein S19)
- RPS2 (ribosomal protein S2)
- RPS20 (ribosomal protein S20)
- RPS21 (ribosomal protein S21)
- RPS23 (ribosomal protein S23)
- RPS24 (ribosomal protein S24)
- RPS25 (ribosomal protein S25)
- RPS26 (ribosomal protein S26)
- RPS27 (ribosomal protein S27)
- RPS27A (ribosomal protein S27a)
- RPS28 (ribosomal protein S28)
- RPS29 (ribosomal protein S29)
- RPS3 (ribosomal protein S3)
- RPS3A (ribosomal protein S3A)
- RPS4X (ribosomal protein S4 X-linked)
- RPS4Y1 (ribosomal protein S4 Y-linked 1)
- RPS5 (ribosomal protein S5)
- RPS6 (ribosomal protein S6)
- RPS7 (ribosomal protein S7)
- RPS8 (ribosomal protein S8)
- RPS9 (ribosomal protein S9)
- RPSA (ribosomal protein SA)
- UBA52 (ubiquitin A-52 residue ribosomal protein fusion product 1)

Link: http://www.reactome.org/PathwayBrowser/#/R-HSA-156827
